Disease: brain edema
Species: Xenopus laevis
Database: Alliance of Genome Resources disease annotations
Description: A brain disease that is characterized by excess accumulation of fluid in the intracellular and/or extracellular spaces of the brain, has symptom nausea, has symptom vomiting, has symptom blurred vision, has symptom seizure, has symptom coma.
Identifier: DOID:4724
Synonyms: Brain Swelling; brain swellings; Cerebral Edema; Cerebral Edemas, Vasogenic; Cytotoxic Brain Edema; Cytotoxic Cerebral Edema
Parent terms: is a Edema; is a brain disease
Child terms with annotated genes: PEHO syndrome (3)
Evidence codes: IEA electronic annotation

Associated genes (13):
- aqp1.L (aquaporin 1 (Colton blood group) L homeolog): marker via orthology, IEA based on AQP1 (Hsa)
- aqp1.S (aquaporin 1 (Colton blood group) S homeolog): marker via orthology, IEA based on AQP1 (Hsa)
- aqp3.L (aquaporin 3 (Gill blood group) L homeolog): marker via orthology, IEA based on AQP3 (Hsa)
- aqp3.S (aquaporin 3 (Gill blood group) S homeolog): marker via orthology, IEA based on AQP3 (Hsa)
- crh.L (corticotropin releasing hormone L homeolog): marker via orthology, IEA based on CRH (Hsa)
- crh.S (corticotropin releasing hormone S homeolog): marker via orthology, IEA based on CRH (Hsa)
- kcnn4.L (potassium channel, calcium activated intermediate/small conductance subfamily N alpha, member 4 L homeolog): marker via orthology, IEA based on KCNN4 (Hsa)
- kcnn4.S (potassium channel, calcium activated intermediate/small conductance subfamily N alpha, member 4 S homeolog): marker via orthology, IEA based on KCNN4 (Hsa)
- scn3b.L (sodium channel, voltage gated, type III beta subunit L homeolog): marker via orthology, IEA based on SCN3B (Hsa)
- scn3b.S (sodium channel, voltage gated, type III beta subunit S homeolog): marker via orthology, IEA based on SCN3B (Hsa)
- serpinf1.L (serpin peptidase inhibitor, clade F (alpha-2 antiplasmin, pigment epithelium derived factor), member 1 L homeolog): implicated via orthology, IEA based on SERPINF1 (Hsa)
- sod2.L (superoxide dismutase 2 L homeolog): marker via orthology, IEA based on SOD2 (Hsa)
- sod2.S (superoxide dismutase 2 S homeolog): marker via orthology, IEA based on SOD2 (Hsa)

Further genes annotated to more specific terms (3):
igf1.S znhit3.L igf1.L
